Wilson disease
Homo sapiens, Enrichr library Jensen DISEASES

Set type: genes associated with a disease
Resource: http://diseases.jensenlab.org/

Genes (13):
ALDOB, ATOX1, ATP11A, ATP7B, COMMD1, COPA, COPB1, COX17, CP, ESD, GCH1, RFFL, SLITRK1
